Organism: Caenorhabditis elegans
Source: Gene Ontology annotations
Aspect: molecular function
Evidence codes: IDA direct assay; IEA electronic annotation; ISS sequence or structural similarity

Genes annotated directly (2):
- slo-2 (RCK N-terminal domain-containing protein): enables, IDA PMID:10903569; ISS PMID:10564810
- slo-1: enables, IDA PMID:11738032; IDA PMID:21148004; IEA

Genes annotated directly: enables, IEA (4):
kcnl-1, kcnl-2, kcnl-3, kcnl-4

GO term: calcium-activated potassium channel activity
Enables the transmembrane transfer of a potassium cation by a channel that opens when a calcium cation has been bound by the channel complex or one of its constituent parts.
Identifier: GO:0015269
Parent terms: is a calcium-activated cation channel activity; is a potassium channel activity
Child terms with annotated genes: small conductance calcium-activated potassium channel activity (4); large conductance calcium-activated potassium channel activity (1)
